Organism: Caenorhabditis elegans
Source: WormEnrichr library GO Biological Process AutoRIF
Set type: genes linked to the term through PubMed papers that mention both

Genes (31):
age-1, ajm-1, alfa-1, algn-8, asm-3, cdc-42, ced-9, cgt-1, cgt-2, cgt-3, che-14, crp-1, cyp-13A12, cyp-25A1, cyp-33C8, daf-16, daf-18, daf-2, egl-1, hyl-1, hyl-2, ifb-2, lagr-1, let-767, pha-4,
rrf-1, skn-1, ugt-18, ugt-19, ugt-41, ugt-63

Set: ceramide biosynthetic process (GO:0046513)
